Gene list: KAP123
Species: Saccharomyces cerevisiae
Database: Enrichr library PPI Hub Proteins
Set type: proteins that physically interact with the named protein or belong to its complex
Resource: http://amp.pharm.mssm.edu/X2K

Genes (153):
ACS2, ADA2, ADH3, AHA1, ALD6, ALG14, ANP1, APA1, APE2, ATM1, ATP4, BCP1, BEM4, BIS1, BOI2, CDC23, CDC28, COT1, CRD1, CTP1, DBP8, DED81, ECM1, ELO3, EMP24,
ERD2, ERG1, ERG25, ERP2, ERV25, FSF1, FTH1, FUN19, GCD7, GCN1, GDH1, GLT1, GND1, GPT2, GWT1, HHF1, HHT1, HMG1, HMG2, HOM2, HTA2, HTZ1, HXT4, HXT7, ICE2,
IDH2, IES3, IES5, ILV3, ILV6, IRR1, KAP104, KAP95, KEL1, KGD2, KIC1, LAC1, LAG1, LCB2, LYS12, MAE1, MAM3, MCM5, MDJ1, MFT1, MIA40, MNN10, MNN11, MON2, MRPL22,
MRS4, MSN2, MYO4, NAM9, NDI1, NIC96, NOG2, NPR1, NUG1, NUP188, NUP192, NUP2, NUP60, OLE1, PDR12, PDR15, PET9, PHO86, PHO87, PIC2, PMP1, POR1, PRS3, PSA1, PWP1,
RAD51, RPL10, RPL18A, RPL23A, RPL27A, RPN9, RPS0A, RPS11A, RPS18A, RPS1A, RPS1B, RPS4A, RPS5, RVB2, RVS167, SCS3, SCS7, SEC7, SET6, SIW14, SLC1, SLY41, SMI1, SND3, SPC24,
SRP1, SRP68, SSA2, SSA4, SSB1, SSB2, SSK1, STE2, STU2, SUP45, TAT1, TEF1, TEF4, TIF1, TIM50, TSC13, UPS2, URA2, UTP15, YEH1, YET1, YHB1, YHM2, YME2, YML6,
YRA1, YTA7, ZRC1
